# Glioblastoma multiforme, Brain

Organism: Mus musculus
Source: singleCellBase
Tissue: Brain

Markers, PMID 32181251 (1):
Il4ra

Papers: Type 1 Interleukin-4 Signaling Obliterates Mouse Astroglia in vivo but Not in vitro
